# complete atrioventricular canal-tetralogy of fallot syndrome

Organism: Homo sapiens
Source: GenCC gene-disease validity submissions

Genes (1):
- GATA4 (GATA binding protein 4): supportive (autosomal dominant, Orphanet) PMID:17643447 PMID:18672102

Identifier: MONDO:0020408
